vitamin B6 metabolic process
Caenorhabditis elegans, Gene Ontology annotations

The chemical reactions and pathways involving any of the vitamin B6 compounds: pyridoxal, pyridoxamine and pyridoxine and the active form, pyridoxal phosphate.

Identifier: GO:0042816
Synonyms: vitamin B6 metabolism
Parent terms: is a vitamin metabolic process; is a pyridine-containing compound metabolic process
Child terms with annotated genes: pyridoxine metabolic process (1); vitamin B6 biosynthetic process (2); pyridoxal 5'-phosphate metabolic process (2)
Aspect: biological process
Evidence codes: IBA biological aspect of ancestor; IEA electronic annotation

Genes annotated directly (2):
- F09E5.8 (Pyridoxal phosphate homeostasis protein): involved in, IBA
- F57B9.1 (Putative pyridoxamine 5'-phosphate oxidase): involved in, IEA

Further genes annotated to more specific terms (1):
pdxk-1
